# TG(14:0/20:4(8Z,11Z,14Z,17Z)/20:4(5Z,8Z,11Z,14Z))

Organism: Homo sapiens
Source: Harmonizome dataset HMDB Metabolites of Enzymes
Set type: metabolite
Association: protein-metabolite associations by manual literature curation
Measurement: association by literature curation

Genes (34):
DGAT2, P4HB, PNPLA3, SLC27A1, CD36, PLB1, PNLIPRP2, DGAT1, MOGAT3, MTTP, CEL, APOA1, MOGAT2, CPT2, CPT1B, APOA4, PNPLA4, LIPG, APOB, LIPE, LIPA, LPL, APOE, LIPC, CPT1A,
LIPF, PNLIP, MOGAT1, CES1, APOA5, APOC3, CETP, MGLL, PNLIPRP1

Link: http://www.hmdb.ca/metabolites/HMDB42830
